platelet dense granule
Homo sapiens, Harmonizome dataset GO Cellular Component Annotations 2023

Electron-dense granule occurring in blood platelets that stores and secretes adenosine nucleotides and serotonin. They contain a highly condensed core consisting of serotonin, histamine, calcium, magnesium, ATP, ADP, pyrophosphate and membrane lysosomal proteins. (Gene Ontology, GO_0042827)

Link: http://amigo.geneontology.org/amigo/term/GO:0042827
Set type: cellular component
Association: gene-cellular component associations from curated gene annotations
Measurement: association by literature curation

Genes (21):
- ABCC4 (ATP binding cassette subfamily C member 4 (PEL blood group))
- APOH (apolipoprotein H)
- CD63 (CD63 molecule)
- CDC37L1 (cell division cycle 37 like 1, HSP90 cochaperone)
- CLEC3B (C-type lectin domain family 3 member B)
- CTSW (cathepsin W)
- ECM1 (extracellular matrix protein 1)
- FAM3C (FAM3 metabolism regulating signaling molecule C)
- HPS4 (HPS4 biogenesis of lysosomal organelles complex 3 subunit 2)
- ITIH3 (inter-alpha-trypsin inhibitor heavy chain 3)
- ITIH4 (inter-alpha-trypsin inhibitor heavy chain 4)
- ITPR1 (inositol 1,4,5-trisphosphate receptor type 1)
- LAMP2 (lysosome associated membrane protein 2)
- LGALS3BP (galectin 3 binding protein)
- RAB27B (RAB27B, member RAS oncogene family)
- RARRES2 (retinoic acid receptor responder 2)
- SELENOP (selenoprotein P)
- SELP (selectin P)
- SERPINA4 (serpin family A member 4)
- SPP2 (secreted phosphoprotein 2)
- TIMP3 (TIMP metallopeptidase inhibitor 3)
